Gene list: commitment complex (GO:0000243)
Species: Saccharomyces cerevisiae
Database: YeastEnrichr library GO Cellular Component 2018
Set type: genes annotated to a Gene Ontology cellular component

Genes (12):
- CBC2 (nuclear cap-binding protein subunit CBC2)
- MSL5 (mRNA splicing protein MSL5)
- MUD2 (Mud2p)
- NAM8 (Nam8p)
- PRP39 (Prp39p)
- PRP42 (mRNA splicing protein PRP42)
- SMD1 (mRNA splicing protein SMD1)
- SMD3 (mRNA splicing protein SMD3)
- SNP1 (U1 snRNP complex subunit SNP1)
- SNU56 (Snu56p)
- STO1 (Sto1p)
- YHC1 (Yhc1p)
